Relations of Homo sapiens EIF2B4 in curated interaction databases, through Pathway Commons

EIF2B4 interacts with AGO1 (IntAct) [PMID 17932509]; AGT (IntAct) [PMID 32814053]; ARHGDIA (IntAct/BioGRID) [PMID 27173435]; ARSF (BioGRID) [PMID 33961781]; ATG16L1 (BioGRID) [PMID 30196744]; BAP1 (BioGRID) [PMID 35446349]; BRCA2 (BioGRID) [PMID 27433848]; BTC (BioGRID) [PMID 33961781]; BTNL9 (BioGRID) [PMID 33961781]; BZW2 (IntAct/BioGRID) [PMID 27173435]; C3orf18 (BioGRID) [PMID 33961781]; C9orf78 (BioGRID) [PMID 35241646]; CA14 (IntAct/BioGRID) [PMID 26186194, 28514442, 33961781]; CCNF (BioGRID) [PMID 33729478, 36114006]; CD226 (BioGRID) [PMID 33961781]; CD4 (IntAct/BioGRID) [PMID 28514442, 33961781]; CD40 (BioGRID) [PMID 33961781]; CD70 (BioGRID) [PMID 33961781]; CD74 (IntAct/BioGRID) [PMID 30833792]; CDC5L (IntAct) [PMID 20467437]; CDK5RAP2 (IntAct) [PMID 35709258]; CFTR (IntAct/BioGRID) [PMID 26618866]; CHODL (BioGRID) [PMID 33961781]; CLEC2B (BioGRID) [PMID 33961781]; CLEC4A (BioGRID) [PMID 33961781].
EIF2B4 interacts with COMTD1 (BioGRID) [PMID 33961781]; CSNK2A2 (BioGRID) [PMID 35271311]; DCAF1 (BioGRID) [PMID 35831314]; DCC (IntAct/BioGRID) [PMID 20434207]; DCP1A (BioGRID) [PMID 24778252]; DDRGK1 (BioGRID) [PMID 32807901]; DNAI2 (BioGRID) [PMID 33961781]; DNAJC1 (BioGRID) [PMID 33957083]; DUSP22 (BioGRID) [PMID 28675297]; EBNA1BP2 (BioGRID) [PMID 22939629]; EFNB1 (BioGRID) [PMID 33961781]; EFNB2 (BioGRID) [PMID 26186194, 33961781]; EFTUD2 (BioGRID) [PMID 28515276]; EGFR (BioGRID) [PMID 24797263, 25754235]; EIF2B1 (IntAct/BioGRID) [PMID 26344197, 27173435, 28514442, 29599245, 31048492, 33961781 and 1 more]; EIF2B2 (IntAct/BioGRID/HPRD) [PMID 9446619, 22939629, 25416956, 25910212, 26344197, 27173435 and 7 more]; EIF2B3 (IntAct/BioGRID) [PMID 22939629, 26344197, 27173435, 29599245, 31048492, 35831314]; EIF2B5 (IntAct/BioGRID) [PMID 10858531, 22939629, 26344197, 27173435, 29599245, 31048492 and 2 more]; EIF2S1 (IntAct/BioGRID/HPRD) [PMID 8887689, 26344197, 31048492]; EIF2S2 (HPRD) [PMID 9446619]; EIF2S3 (IntAct/BioGRID) [PMID 31048492, 35271311]; EIF5 (BioGRID) [PMID 35271311]; ENPP3 (BioGRID) [PMID 33961781]; ENTPD2 (BioGRID) [PMID 33961781]; EPB41L3 (IntAct/BioGRID) [PMID 24366813].
EIF2B4 interacts with EPHA1 (IntAct/BioGRID) [PMID 28514442, 33961781]; ESR2 (BioGRID) [PMID 29509190]; EXOSC4 (IntAct/BioGRID) [PMID 26496610]; FAM174A (BioGRID) [PMID 33961781]; FBXW7 (BioGRID) [PMID 29346117, 33658012]; FGF14 (BioGRID) [PMID 33961781]; FOS (IntAct) [PMID 32814053]; FTSJ3 (BioGRID) [PMID 26344197]; FZD10 (IntAct/BioGRID) [PMID 28514442, 33961781]; GATM (IntAct) [PMID 32814053]; GNB2 (BioGRID) [PMID 37689310]; GPR17 (BioGRID) [PMID 33961781]; GPR182 (BioGRID) [PMID 33961781]; GPR183 (IntAct/BioGRID) [PMID 26186194, 28514442, 33961781]; GRB2 (IntAct) [PMID 32814053]; GRB7 (BioGRID) [PMID 34718347]; GYPB (IntAct/BioGRID) [PMID 28514442, 33961781]; HDAC2 (BioGRID) [PMID 30737378]; HDLBP (BioGRID) [PMID 36244648]; HNF4A (BIND) [PMID 14988562]; HNRNPL (BioGRID) [PMID 28611215]; HNRNPU (IntAct/BioGRID) [PMID 26496610]; IGSF8 (BioGRID) [PMID 26186194]; INS (BioGRID) [PMID 32457219]; ISLR (BioGRID) [PMID 33961781].
EIF2B4 interacts with JUN (IntAct) [PMID 25609649]; KLKB1 (IntAct) [PMID 32814053]; KLRC1 (BioGRID) [PMID 33961781]; LMBR1L (BioGRID) [PMID 31073040]; LPL (IntAct) [PMID 32814053]; LRRC59 (BioGRID) [PMID 32788342]; LRRK2 (IntAct) [PMID 31046837]; MAPT (IntAct) [PMID 35063084]; MCU (IntAct/BioGRID) [PMID 27173435]; MFNG (BioGRID) [PMID 33961781]; MS4A4A (IntAct/BioGRID) [PMID 30833792]; MTX2 (IntAct/BioGRID) [PMID 26496610]; MYC (BioGRID) [PMID 29467282]; NECTIN4 (IntAct/BioGRID) [PMID 26186194, 28514442, 33961781]; NOP56 (IntAct/BioGRID) [PMID 26496610]; NPM1 (BioGRID) [PMID 35271311]; NR2C2 (BioGRID) [PMID 30463901]; NTRK1 (BioGRID) [PMID 25921289]; NUBP2 (BioGRID) [PMID 33961781]; OPN3 (IntAct/BioGRID) [PMID 26186194, 28514442, 33961781]; P2RX4 (IntAct/BioGRID) [PMID 26186194, 28514442, 33961781]; P2RY6 (IntAct/BioGRID) [PMID 30833792]; PACC1 (IntAct/BioGRID) [PMID 28514442, 33961781]; PCDH9 (BioGRID) [PMID 33961781]; PIP4P2 (BioGRID) [PMID 33961781].
EIF2B4 interacts with PLEKHA4 (BioGRID) [PMID 31091453]; PNKD (IntAct/BioGRID) [PMID 26186194, 28514442]; PRKN (BioGRID) [PMID 35256949]; PTAFR (BioGRID) [PMID 33961781]; PTGER3 (IntAct/BioGRID) [PMID 26186194, 28514442, 33961781]; RAF1 (BioGRID) [PMID 36244648]; RARA (BioGRID) [PMID 35271311]; RIOK1 (BioGRID) [PMID 21081503]; RPL10 (IntAct/BioGRID) [PMID 26496610]; SCN2B (BioGRID) [PMID 26186194]; SEC62 (BioGRID) [PMID 33961781]; SIGLECL1 (IntAct/BioGRID) [PMID 28514442, 33961781]; SLC15A3 (IntAct/BioGRID) [PMID 30833792]; SMDT1 (IntAct/BioGRID) [PMID 27173435]; SNRNP70 (BioGRID) [PMID 29802200]; SOX2 (BioGRID) [PMID 34732716]; SPN (BioGRID) [PMID 26186194, 33961781]; SSB (BioGRID) [PMID 35271311]; STX12 (IntAct/BioGRID) [PMID 26186194, 28514442, 33961781]; SYT1 (IntAct/BioGRID) [PMID 28514442, 33961781]; SYT2 (BioGRID) [PMID 33961781]; TACSTD2 (BioGRID) [PMID 33961781]; TES (BioGRID) [PMID 28378594]; TIPARP (BioGRID) [PMID 35439318]; TNFSF13B (IntAct/BioGRID) [PMID 30833792].
EIF2B4 interacts with TPST2 (BioGRID) [PMID 33961781]; TRIM23 (BioGRID) [PMID 35844135]; TRIM25 (BioGRID) [PMID 29117863]; TRIM28 (BioGRID) [PMID 29955894]; TRIM67 (BioGRID) [PMID 36215168]; TSPAN10 (BioGRID) [PMID 33961781]; UBE2F (IntAct) [PMID 19549727]; UNC93B1 (IntAct/BioGRID) [PMID 30833792]; UQCRC1 (IntAct) [PMID 32814053]; VHL (IntAct) [PMID 32814053]; VIRMA (BioGRID) [PMID 29507755]; VTI1B (IntAct/BioGRID) [PMID 26186194, 28514442, 33961781]; WDR5 (BioGRID) [PMID 33022573]; XPO1 (BioGRID) [PMID 26673895]; XRCC3 (IntAct/BioGRID) [PMID 26496610]; ZNF622 (BioGRID) [PMID 26344197]; ZRANB1 (BioGRID) [PMID 35944360].
EIF2B4 is in a complex with EIF2B1 (CORUM) [PMID 24532666]; EIF2B2 (CORUM) [PMID 24532666]; EIF2B3 (CORUM) [PMID 24532666]; EIF2B5 (CORUM) [PMID 24532666].